Organism: Homo sapiens
Source: miEAA, miRTarBase mature

microRNAs (2):
hsa-miR-4761-5p, hsa-miR-4468

microRNA set: TMEM255B
